Brucella anthropi: curated Gene Ontology annotations
Source: UniProt-GOA
Evidence codes: EXP inferred from experiment

glutathione transferase activity (molecular function, GO:0004364)
- gst (Glutathione S-transferase): enables, EXP PMID:18076047
